Disease: C9orf72 frontotemporal dementia and/or amyotrophic lateral sclerosis
Species: Homo sapiens
Database: Rat Genome Database disease ontology annotations
Description: An amyotrophic lateral sclerosis that has material basis in mutation in the C9ORF72 gene on chromosome 9. It is characterized by adult onset of either frontotemporal dementia and/or amyotrophic lateral sclerosis.
Identifier: DOID:0060213
Synonyms: C9orf72-FTD/ALS; frontotemporal dementia and/or amyotrophic lateral sclerosis 1; FTDALS1
Parent terms: is a Frontotemporal Dementia and/or Amyotrophic Lateral Sclerosis
Evidence codes: IAGP association of genotype and phenotype

Genes annotated directly (2):
- C9orf72 (C9orf72-SMCR8 complex subunit): IAGP from ClinVar; IAGP from OMIM; IAGP from ClinVar PMID:25741868
- SQSTM1 (sequestosome 1): IAGP from ClinVar PMID:11473345; IAGP from ClinVar PMID:12374763; IAGP from ClinVar PMID:14584883; 27 more
